placenta specific
Homo sapiens, miEAA, isomiRdb Tissue specific mature

microRNAs (72):
hsa-miR-1247-5p hsa-miR-1283 hsa-miR-1323 hsa-miR-136-3p hsa-miR-144-5p hsa-miR-24-2-5p hsa-miR-27a-3p hsa-miR-3609 hsa-miR-424-3p hsa-miR-424-5p hsa-miR-431-5p hsa-miR-452-5p hsa-miR-495-3p hsa-miR-498-5p hsa-miR-512-3p hsa-miR-512-5p hsa-miR-515-3p hsa-miR-515-5p hsa-miR-516a-5p hsa-miR-516b-5p hsa-miR-517-5p hsa-miR-517a-3p hsa-miR-517b-3p hsa-miR-517c-3p hsa-miR-518a-3p
hsa-miR-518a-5p hsa-miR-518b hsa-miR-518c-3p hsa-miR-518c-5p hsa-miR-518d-3p hsa-miR-518d-5p hsa-miR-518e-3p hsa-miR-518e-5p hsa-miR-518f-3p hsa-miR-518f-5p hsa-miR-519a-2-5p hsa-miR-519a-3p hsa-miR-519a-5p hsa-miR-519b-3p hsa-miR-519b-5p hsa-miR-519c-3p hsa-miR-519c-5p hsa-miR-519d-3p hsa-miR-519d-5p hsa-miR-519e-3p hsa-miR-519e-5p hsa-miR-520a-3p hsa-miR-520a-5p hsa-miR-520b-3p hsa-miR-520b-5p
hsa-miR-520c-3p hsa-miR-520c-5p hsa-miR-520d-3p hsa-miR-520d-5p hsa-miR-520f-3p hsa-miR-520g-3p hsa-miR-520h hsa-miR-521 hsa-miR-522-3p hsa-miR-522-5p hsa-miR-523-3p hsa-miR-523-5p hsa-miR-524-3p hsa-miR-524-5p hsa-miR-525-3p hsa-miR-525-5p hsa-miR-526a-3p hsa-miR-526a-5p hsa-miR-526b-5p hsa-miR-527 hsa-miR-543 hsa-miR-934
